POP1
Homo sapiens, Enrichr library BioPlex 2017

Set type: proteins that physically interact with the named protein or belong to its complex
Resource: http://bioplex.hms.harvard.edu/

Genes (21):
- SART3 (spliceosome associated factor 3, U4/U6 recycling protein)
- WDR46 (WD repeat domain 46)
- RPP21 (ribonuclease P subunit p21)
- RPL7 (ribosomal protein L7)
- RBM4B (RNA binding motif protein 4B)
- RBM4 (RNA binding motif protein 4)
- C18ORF21
- ZNF692 (zinc finger protein 692)
- NIFK (nucleolar protein interacting with the FHA domain of MKI67)
- GPATCH4 (G-patch domain containing 4 (gene/pseudogene))
- RRP8 (ribosomal RNA processing 8)
- VTN (vitronectin)
- ZNF71 (zinc finger protein 71)
- POP4 (POP4 ribonuclease P/MRP subunit)
- RPP25 (ribonuclease P/MRP subunit p25)
- SNRNP70 (small nuclear ribonucleoprotein U1 subunit 70)
- CNBP (CCHC-type zinc finger nucleic acid binding protein)
- PRR11 (proline rich 11)
- RPP30 (ribonuclease P/MRP subunit p30)
- NPM1 (nucleophosmin 1)
- DGCR8 (DGCR8 microprocessor complex subunit)
